2313287
Homo sapiens, Harmonizome dataset CCLE Cell Line Gene CNV Profiles

Set type: cell line
Association: gene-cell line associations by copy number variation of gene across cell lines
Measurement: copy number variation by microarray

High copy number (159):
SPINK5, PLEKHA6, NUDT4, ZC3H18, MLIP, SDK1, TMEM108, ATP11A, ENY2, NUDCD1, CEP72, EIF3E, TRHR, EMC2, SYBU, KCNV1, TMEM74, GPIHBP1, EBAG9, PKHD1L1, LY6E, LY6S-AS1, SNORA37, MBD2, C18orf54,
POLI, STARD6, ADGRB1, NBPF9, JRK, THEM6, SLURP1, LYPD2, ARC, CYP11B1, GML, PSCA, LOC100288181, LY6K, CYP11B2, LY6E-DT, PIK3R3, DYNAP, PTP4A3, MROH5, PYCR3, TIGD5, GSDMD, ZC3H3, FAM135B,
MAFA, RHPN1-AS1, RHPN1, LINC01300, GPR20, CEP170, LY6H, ZNF623, NAPRT, GFUS, MROH6, EEF1D, DENND3, CHRAC1, LINC00051, MIR4472-1, TSNARE1, PUF60, NRBP2, MIR937, SCRIB, SLC45A4, ZNF696, GLI4, ZFP41,
KCNK9, SACK1H, MIR4664, IQANK1, TRAPPC9, TOP1MT, AGO2, EPPK1, HSF1, SCX, BOP1, DGAT1, CATSPERQ, SCRT1, MIR661, CCDC166, LINC02878, MAPK15, EXOSC4, WDR97, MAF1, CYC1, SHARPIN, GPAA1, SPATC1,
PARP10, GRINA, OPLAH, SLC52A2, FBXL6, PPP1R16A, ZNF34, ZNF251, LRRC24, C8orf82, RECQL4, SLC33A2, ARHGAP39, LRRC14, GPT, PLEC, ZFAT-AS1, ZNF707, SLC39A4, VPS28, MIR2053, CPSF1, MIR1234, MIR939, ADCK5,
TONSL, MROH1, C8orf33, HGH1, EFR3A, ZNF517, RPL8, COMMD5, ZNF7, ZNF250, FOXH1, COL22A1, OC90, HHLA1, KIFC2, ARHGAP11B, ZNF16, TMED10P1, ZNF252P-AS1, HPYR1, ZNF252P, MIR30B, MIR30D, LOC286094, ZFAT,
CCN4, NDRG1, ZFTRAF1, ST3GAL1, KCNQ3, NRCAM, KHDRBS3, DNAAF11, ASAP1-IT1

Low copy number (108):
- GABRP (gamma-aminobutyric acid type A receptor subunit pi)
- PPM1L (protein phosphatase, Mg2+/Mn2+ dependent 1L)
- ADGRG2 (adhesion G protein-coupled receptor G2)
- BNIP5 (BCL2 interacting protein 5)
- TAS2R43 (taste 2 receptor member 43)
- HSP90AB3P (heat shock protein 90 alpha family class B member 3, pseudogene)
- CABS1 (calcium binding protein, spermatid associated 1)
- OPRPN (opiorphin prepropeptide)
- NPL (N-acetylneuraminate pyruvate lyase)
- SETMAR (SET and mariner transposase domain methyltransferase)
- PRH1-PRR4 (PRH1-PRR4 readthrough)
- SMR3A (submaxillary gland androgen regulated protein 3A)
- SMR3B (submaxillary gland androgen regulated protein 3B)
- AGMO (alkylglycerol monooxygenase)
- DRAM2 (DNA damage regulated autophagy modulator 2)
- CEPT1 (choline/ethanolamine phosphotransferase 1)
- CD53 (CD53 molecule)
- LRIF1 (ligand dependent nuclear receptor interacting factor 1)
- PPM1J (protein phosphatase, Mg2+/Mn2+ dependent 1J)
- TAFA3 (TAFA chemokine like family member 3)
- MOV10 (Mov10 RNA helicase)
- RHOC (ras homolog family member C)
- CAPZA1 (capping actin protein of muscle Z-line subunit alpha 1)
- LOC643441 (uncharacterized LOC643441)
- AKR7A2P1 (AKR7A2 pseudogene 1)
- SLC16A1 (solute carrier family 16 member 1)
- LRGUK (leucine rich repeats and guanylate kinase domain containing)
- CIMAP3 (ciliary microtubule associated protein 3)
- MAB21L3 (mab-21 like 3)
- MTUS1 (microtubule associated scaffold protein 1)
- PTPN22 (protein tyrosine phosphatase non-receptor type 22)
- AP4B1-AS1 (AP4B1 antisense RNA 1)
- BCL2L15 (BCL2 like 15)
- PHTF1 (putative homeodomain transcription factor 1)
- MIR320B1 (microRNA 320b-1)
- ATP1A1-AS1 (ATP1A1 antisense RNA 1)
- ATP1A1 (ATPase Na+/K+ transporting subunit alpha 1)
- TSPAN2 (tetraspanin 2)
- TSHB (thyroid stimulating hormone subunit beta)
- CSDE1 (cold shock domain containing E1)
- NRAS (NRAS proto-oncogene, GTPase)
- SIKE1 (suppressor of IKBKE 1)
- CHI3L2 (chitinase 3 like 2)
- DENND2D (DENN domain containing 2D)
- MIR4256 (microRNA 4256)
- CTTNBP2NL (CTTNBP2 N-terminal like)
- NHLH2 (nescient helix-loop-helix 2)
- SLC22A15 (solute carrier family 22 member 15)
- REEP3 (receptor accessory protein 3)
- RSBN1 (round spermatid basic protein 1)
- DCLRE1B (DNA cross-link repair 1B)
- CD2 (CD2 molecule)
- AP4B1 (adaptor related protein complex 4 subunit beta 1)
- HIPK1 (homeodomain interacting protein kinase 1)
- CD58 (CD58 molecule)
- TRIM45 (tripartite motif containing 45)
- MIR942 (microRNA 942)
- TTF2 (transcription termination factor 2)
- SYCP1 (synaptonemal complex protein 1)
- BCAS2 (BCAS2 pre-mRNA processing factor)
- DENND2C (DENN domain containing 2C)
- AMPD1 (adenosine monophosphate deaminase 1)
- TRIM33 (tripartite motif containing 33)
- LINC01160 (long independently transcribed non-coding RNA 1160)
- ATP5PB (ATP synthase peripheral stalk-membrane subunit b)
- MAN1A2 (mannosidase alpha class 1A member 2)
- OVGP1 (oviductal glycoprotein 1)
- WDR77 (WD repeat domain 77)
- C1orf162 (chromosome 1 open reading frame 162)
- VTCN1 (V-set domain containing T cell activation inhibitor 1)
- CACNA1C (calcium voltage-gated channel subunit alpha1 C)
- WNT2B (Wnt family member 2B)
- ST7L (suppression of tumorigenicity 7 like)
- VANGL1 (VANGL planar cell polarity protein 1)
- MAGI3 (membrane associated guanylate kinase, WW and PDZ domain containing 3)
- GBE1 (1,4-alpha-glucan branching enzyme 1)
- JMJD1C-AS1 (JMJD1C antisense RNA 1)
- PGBP (pepsinogen B, pseudogene)
- CASQ2 (calsequestrin 2)
- OLFML3 (olfactomedin like 3)
- SPAG17 (sperm associated antigen 17)
- NGF (nerve growth factor)
- GDAP2 (ganglioside induced differentiation associated protein 2)
- SYT6 (synaptotagmin 6)
- WDR3 (WD repeat domain 3)
- PTGFRN (prostaglandin F2 receptor inhibitor)
- EXOC4 (exocyst complex component 4)
- TENT5C (terminal nucleotidyltransferase 5C)
- MIR1296 (microRNA 1296)
- SHLD2P1 (shieldin complex subunit 2 pseudogene 1)
- RAP1A (RAP1A, member of RAS oncogene family)
- INKA2-AS1 (INKA2 antisense RNA 1)
- DDX20 (DEAD-box helicase 20)
- LRIG2 (leucine rich repeats and immunoglobulin like domains 2)
- CD101 (CD101 molecule)
- ADORA3 (adenosine A3 receptor)
- INKA2 (inka box actin regulator 2)
- CDH4 (cadherin 4)
- KCND3 (potassium voltage-gated channel subfamily D member 3)
- CHIA (chitinase acidic)
- SH3PXD2A (SH3 and PX domains 2A)
- TMEM132D (transmembrane protein 132D)
- CHIAP2 (chitinase, acidic pseudogene 2)
- PIK3R1 (phosphoinositide-3-kinase regulatory subunit 1)
- PDE3A (phosphodiesterase 3A)
- FAM157A (family with sequence similarity 157 member A)
- BAGE (B melanoma antigen)
- JMJD1C (jumonji domain containing 1C)
